# protein-glutamate O-methyltransferase activity

Organism: Drosophila melanogaster
Source: Gene Ontology annotations
Aspect: molecular function
Evidence codes: IEA electronic annotation

Catalysis of the reaction: S-adenosyl-L-methionine + protein L-glutamate = S-adenosyl-L-homocysteine + protein L-glutamate 5-methyl ester; this reaction is the methylation of peptidyl-L-glutamate to form peptidyl-L-glutamate 5-methyl ester.

Genes annotated directly (3):
- CG11474 (uncharacterized protein): enables, IEA
- CG11475 (uncharacterized protein): enables, IEA
- CG4161 (uncharacterized protein): enables, IEA

Identifier: GO:0008983
Synonyms: protein glutamate O-methylase activity; protein glutamate O-methyltransferase activity
Parent terms: is a S-adenosylmethionine-dependent methyltransferase activity; is a protein carboxyl O-methyltransferase activity
